Transcription factor: ZNF284 (zinc finger protein 284)
Species: Homo sapiens
Database: ChEA3, ARCHS4 co-expression library
Content: the 300 genes whose expression follows the factor's most closely across public RNA-seq samples

Co-expressed genes (300):
PCDHB1 TCF23 PGBD4 MTHFD2P1 ZNF66 FAM76A CDKL1 ALG14 ZBTB8B SUZ12P1 CNR2 ZSWIM1 TRIM72 RAD52 MYO3B HMGN1P14 RPS3AP46 ZNF688 SYT14 SLC30A7 U2AF2 PDZD7 TTC39C ZNF891 GPR35
PDE11A GANAB NPFFR1 TFAP4 RHD GPLD1 ATXN7L3 SZRD1 TMEM33 UPF1 FAM221A BCDIN3D CA5A LSM12 EXOSC6 MOGAT3 EFR3B LRRC37A THAP5 TOR1AIP2 APH1A SCUBE1 PCBD2 ZNF969P ZNF320
OR7D2 MINK1 SULT1A1 SRGAP2B PPIL6 AFMID HCAR1 TLCD2 LCLAT1 HDGF KIR3DX1 PRRC2A BAG6 ISY1-RAB43 MAS1 ZNF716 BROX PPP1CB NFE2L1 MCF2L2 ZBTB8A NOP9 ZNF333 SDF4 NACC1
BLTP2 NUDT19 TRAF7 TSPYL1 ZNF557 MOGS NUGGC ZNF70 NUCB1 EIF4G1 FBXO48 RAB35 GPR85 ANKS4B PDGFA RBM22P2 TAOK2 PCNX2 PRPF19 ZNF793 CSNK1A1 ARF3 AP4S1 MORN3 SLC25A45
SCLY GDPGP1 RPS2P45 PRKCSH FKBP9P1 KDM5C AKT1 INPPL1 DCUN1D3 EIF4H FOXL2NB SERAC1 SPATA17 MARCKSL1P2 ZNF774 IZUMO2 BAG4 SRSF6 SEC61A1 GNB2 MARVELD2 TRIM73 ZNF713 YKT6 ZNF578
GNB1 PKD1L2 LHFPL5 AEBP2 UBTFL11 ZDHHC15 SMG5 LRRC59 ERCC4 OLA1P3 SENP5 HNRNPUL1 GTF2IRD2 EEF2 PAFAH1B2 STPG1 ZNF665 IAH1 ZNF674 MPV17L NELFB CHP1 RPGRIP1 CFAP92 HNRNPUL2-BSCL2
USP5 PPP1R9B RAB1B CHMP4B HYKK MMS22L TRIM28 RSRC1 PTGIR WDR1 NIFKP4 TRAPPC2 P4HB PPP6R1 RO60 TMEM266 MRPS17P1 DAAM1 CCNB3P1 MEIOC ACOXL ZNF286B ZNF99 SAR1A BCL10
PTPA PBX2 LRRC74B SPATA6L POU2F3 ZNF382 MDM4 UBXN2B INTS1 FLII TNRC6B SHOX PAAF1 EMX2 LYRM7 SH3BP5L HNRNPL SKA1 NPAP1 ZNF568 TLK1 SND1 F2RL3 HIRA GPATCH2
ANKRD10 PIAS2 ZNF850 ASPA NXNL2 MGAT4B CCDC122 ADNP RAD23B ETNK1 SNRNP70 MARVELD3 LASP1 UBTF GSTO2 ZNF26 ZNG1E HTN1 CASP2 MYH9 HDLBP CENPB TAF8 PPP5D1P ATP1A1
ZNF835 EIF4E ZNF527 ATP1A4 MIR1915HG CDC42BPB VARS1 ZNF506 CLUH BSG ERF ANAPC2 RNFT2 SEPTIN9 GRINA KCNG4 CARM1 TSLIG3C DNAJC5 FAM124A TMEM68 PSMD3 SUPT6H FAM168B HNRNPA1P54
ZNF556 CACNA1A TIAL1 RAB5C SLC36A2 ADGRD2 ACIN1 MKRN9P CNOT9 ZNF500 KCTD19 CSNK1G2 ARHGDIA TMEM259 FAM120A MS4A10 MLEC PCDHGA8 TMEM105 DNAL1 SBF1 XPNPEP3 CATSPERG ZBTB25 GALR1
GTF3C1 DCLRE1C MFN2 DMAC2L SRGAP2C ZNF829 CAPNS1 TRA2A SF1 BTBD7P1 KCNV1 SF3A1 PDCD6IPP2 LRRC57 TBL1XR1 SYNJ2BP ARSG MAPK1IP1L P2RX5-TAX1BP3 YBX1 TMEM213 GLYR1 PNPLA6 EFCAB6 NMNAT1
